TG(18:4(6Z,9Z,12Z,15Z)/16:0/20:4(8Z,11Z,14Z,17Z))
Homo sapiens, Harmonizome dataset HMDB Metabolites of Enzymes

Link: http://www.hmdb.ca/metabolites/HMDB55370
Set type: metabolite
Association: protein-metabolite associations by manual literature curation
Measurement: association by literature curation

Genes (34):
APOA5, LIPE, APOC3, CPT1A, LIPA, PNLIPRP1, APOE, PLB1, LIPG, CPT1B, MOGAT3, MOGAT2, PNPLA3, APOA1, MGLL, CPT2, MOGAT1, LPL, LIPF, PNPLA4, PNLIPRP2, DGAT1, P4HB, PNLIP, CD36,
APOB, CES1, CEL, DGAT2, SLC27A1, MTTP, CETP, LIPC, APOA4
